Disease: lethal acantholytic epidermolysis bullosa
Species: Homo sapiens
Database: GenCC gene-disease validity submissions
Identifier: MONDO:0012323

Genes (2):
- JUP (junction plakoglobin): supportive (autosomal recessive, Orphanet) PMID:21320868
- DSP (desmoplakin): moderate (autosomal recessive, Ambry Genetics); strong (autosomal recessive, Genomics England PanelApp); strong (autosomal recessive, Labcorp Genetics (formerly Invitae)) PMID:9864371 PMID:11781569; supportive (autosomal recessive, Orphanet) PMID:16175511 PMID:20302578
